abnormal styloid process morphology
Mus musculus, Mouse Genome Informatics, Mammalian Phenotype annotations of single-gene genotypes

any structural anomaly in the slender needle-like pointed projection that runs downward and slightly forward from the base of the inferior surface of the petrous portion of the temporal bone where it joins the tympanic portion; it gives attachment to the styloglossus, stylohyoid, and stylopharyngeus muscles and the stylohyoid and stylomandibular ligaments

Identifier: MP:0008023
Synonyms: abnormal processus styloideus ossis temporalis; abnormal temporal bone styloid process morphology
Parent terms: is a abnormal temporal bone petrous part morphology
Child terms with annotated genes: absent styloid process (2); styloid process hypoplasia (3); short styloid process (3)

Genes whose perturbation gives this phenotype (12):
- Pbx1 (pre B cell leukemia homeobox 1): Pbx1<tm1Mlc>/Pbx1<tm1Mlc> PMID:11566859
- Nog (noggin): Nog<tm1Amc>/Nog<+> PMID:18096605
- Hoxa2 (homeobox A2): Hoxa2<tm1Grid>/Hoxa2<tm1Grid> PMID:7903600; Hoxa2<tm1(tetO)Mllo>/Hoxa2<tm1(tetO)Mllo> PMID:11578867; Hoxa2<tm1Grid>/Hoxa2<+> PMID:11578867; 1 more
- Pou3f3 (POU domain, class 3, transcription factor 3): Pou3f3<tm1Rmc>/Pou3f3<tm1Rmc> PMID:18697905
- Six1 (sine oculis-related homeobox 1): Six1<tm1Mair>/Six1<tm1Mair> PMID:12834866
- Ece1 (endothelin converting enzyme 1): Ece1<tm1Reh>/Ece1<tm1Reh> PMID:9449665
- Gas1 (growth arrest specific 1): Gas1<tm1Fan>/Gas1<tm1Fan> PMID:17525797
- Dlx5 (distal-less homeobox 5): Dlx5<tm1Levi>/Dlx5<tm1Levi> PMID:10433909
- Gbx2 (gastrulation brain homeobox 2): Gbx2<tm1.1Mrt>/Gbx2<tm1.1Mrt> PMID:15996652
- Fgfr1 (fibroblast growth factor receptor 1): Fgfr1<tm2Jrt>/Fgfr1<tm2Jrt> PMID:12514106
- Ednra (endothelin receptor type A): Ednra<tm1Ywa>/Ednra<tm1Ywa> PMID:9449664
- H13 (histocompatibility 13): H13<tm1b(KOMP)Wtsi>/H13<tm1b(KOMP)Wtsi>

Further genes annotated to more specific terms (1):
Sh3pxd2a
